microRNA set: ISCU
Species: Homo sapiens
Database: miEAA, miRTarBase mature

microRNAs (26):
- hsa-miR-210-3p
- hsa-miR-18a-5p
- hsa-miR-6815-3p
- hsa-miR-4521
- hsa-miR-147b-3p
- hsa-miR-21-5p
- hsa-miR-3916
- hsa-miR-6515-3p
- hsa-miR-5192
- hsa-miR-4539
- hsa-miR-103b
- hsa-miR-5002-3p
- hsa-miR-4306
- hsa-miR-4644
- hsa-miR-185-5p
- hsa-miR-7705
- hsa-miR-134-5p
- hsa-miR-5693
- hsa-miR-194-3p
- hsa-miR-4276
- hsa-miR-1285-5p
- hsa-miR-3125
- hsa-miR-3118
- hsa-miR-4735-3p
- hsa-miR-6859-5p
- hsa-miR-18b-5p
